Bone
Homo sapiens, Enrichr library Jensen TISSUES

Set type: genes or proteins expressed in a tissue or cell type
Resource: http://tissues.jensenlab.org/

Genes (1374):
A2M, AAMP, ABHD2, ACADVL, ACAN, ACAP2, ACLY, ACO2, ACOT13, ACTA2, ACTB, ACTG1, ACTN1, ACTN4, ACTR2, ADAM12, ADAMTS1, ADAMTS2, ADAR, ADCY6, ADD1, ADGRA3, ADH5, ADI1, ADIPOR1,
AHCY, AHNAK, AHSA1, AIP, AK2, AKAP12, AKR1C3, ALCAM, ALDOA, AMD1, ANAPC1, ANAPC5, ANKHD1, ANKLE2, ANKRD10, ANKRD11, ANKRD40, ANP32B, ANPEP, ANXA1, ANXA2, ANXA5, ANXA6, AP2A2, AP2B1,
AP2M1, AP2S1, AP3D1, APCDD1L, APEX1, API5, APLP2, APMAP, APOE, APP, ARCN1, ARF1, ARF4, ARFGAP3, ARGLU1, ARHGDIA, ARHGEF10, ARL6IP1, ARL6IP4, ARL6IP5, ARPC2, ARPC4, ARPC5, ARSA, ASPH,
ASS1, ATF4, ATP1A1, ATP1B3, ATP2A2, ATP2B1, ATP5F1A, ATP5F1B, ATP5F1C, ATP5MC2, ATP5MC3, ATP5PB, ATP6AP1, ATP6AP2, ATP6V0C, ATP6V0E1, ATP6V1A, ATP6V1D, ATP6V1E1, ATP6V1G1, ATRN, AUP1, AURKA, AURKAIP1, AXL,
B2M, B3GALNT2, B4GALT1, BACE1, BACE2, BAG6, BAIAP2, BANF1, BCAP31, BCAR1, BCAT1, BCCIP, BCL2L12, BCLAF1, BGN, BIRC5, BLVRB, BNIP3L, BOLA2, BRD2, BRD3, BSG, BST2, BTBD1, BTF3,
BTG1, BZW1, C11orf58, C1orf198, C1QBP, C1QL3, C1QTNF1, C1R, C1S, C5orf24, C5orf58, CA12, CALCOCO2, CALD1, CALM1, CALM2, CALM3, CALN1, CALR, CALU, CAMK2D, CANX, CAP1, CAPN1, CAPN10,
CAPNS1, CAPRIN1, CAPZA1, CAPZB, CASP4, CAST, CAV1, CAVIN1, CBX1, CBX5, CCDC25, CCDC39, CCDC80, CCN1, CCN2, CCNB1, CCNB1IP1, CCND1, CCNH, CCNI, CCNI2, CCT2, CCT3, CCT4, CCT5,
CCT6A, CCT7, CCT8, CD151, CD164, CD276, CD300LF, CD44, CD59, CD63, CD74, CD81, CD99, CDC37, CDC42, CDC42EP1, CDC50A, CDH11, CDK2AP1, CDK4, CDV3, CEBPB, CELF1, CEMIP, CENPB,
CEP55, CERCAM, CFL1, CHAD, CHCHD2, CHD4, CHD9, CHMP5, CHORDC1, CHTOP, CHURC1-FNTB, CIAO2A, CIRBP, CITED2, CKAP2, CLEC11A, CLIC1, CLIC4, CLNS1A, CLPTM1L, CLTA, CLTC, CLU, CMPK1, CNBP,
CNN2, CNOT1, CNOT9, CNP, COL11A1, COL11A2, COL12A1, COL1A1, COL1A2, COL2A1, COL3A1, COL4A1, COL4A2, COL5A1, COL5A2, COL6A1, COL6A2, COL6A3, COL8A1, COLGALT1, COMP, COMT, COPB1, COPB2, COPE,
COPS5, COPS7A, COPS7B, COPZ1, CORO1B, CORO1C, COTL1, COX6A1, COX6C, COX7A2L, CPE, CPNE1, CRISP3, CROCC, CRTAP, CS, CSDE1, CSE1L, CSNK1A1, CSNK1G2, CSNK2A1, CSNK2A2, CSRP1, CST3, CTBP2,
CTDNEP1, CTDSP2, CTNNA1, CTNND1, CTSA, CTSB, CTSD, CTSK, CTSL, CTTN, CUL4A, CUX1, CXCL12, CXCL8, CYB5R3, CYCS, CYFIP1, DAB2, DAP, DAP3, DARS1, DAZAP2, DCBLD2, DCN, DCTD,
DCTN2, DDIT4, DDOST, DDR2, DDX1, DDX17, DDX18, DDX21, DDX39B, DDX47, DDX5, DDX54, DEK, DELE1, DHCR24, DHPS, DHX29, DIAPH1, DIXDC1, DLG2, DLGAP4, DNAJA2, DNAJB1, DNAJB6, DNAJC8,
DPH7, DPYSL3, DRAP1, DST, DSTN, DUSP1, DVL1, DYNLT1, ECE1, ECH1, EEF1A1, EEF1B2, EEF1D, EFEMP2, EFR3A, EHBP1L1, EHD1, EIF1, EIF2B1, EIF2S1, EIF2S2, EIF2S3, EIF3A, EIF3B, EIF3C,
EIF3CL, EIF3D, EIF3E, EIF3F, EIF3H, EIF3L, EIF3M, EIF4A1, EIF4A2, EIF4A3, EIF4B, EIF4E2, EIF4EBP2, EIF4G1, EIF4G2, EIF4H, EIF5, EIF5A, EIF6, ELF2, ELN, ELOVL5, EMC1, EMD, EMILIN1,
EMP1, EMP3, ENAH, ENG, ENO1, ENSA, EPAS1, EPB41L2, EPRS1, ERGIC3, ERH, ERI3, ERICH1, ERRFI1, EWSR1, EXOSC3, EXOSC9, EZR, FABP5, FADS1, FAF1, FAM114A1, FAM120A, FAM32A, FASN,
FAU, FBL, FBLN1, FBN1, FBXO7, FBXW7, FCGRT, FDFT1, FDPS, FEZF1, FGD5, FGF16, FGFR1, FKBP10, FKBP1A, FKBP3, FKBP5, FKBP8, FKBP9, FLII, FLNA, FMOD, FN1, FNDC1, FNDC3B,
FNTA, FOS, FOXH1, FOXK2, FOXRED2, FSCN1, FSTL1, FTH1, FTL, FTSJ1, FUS, FUT8, FXR1, GADD45B, GALNT1, GALNT2, GANAB, GAPDH, GARS1, GAS6, GATD3, GDI1, GDI2, GET3, GGH,
GHITM, GID8, GJA1, GLG1, GLIPR1, GLMP, GLO1, GLS, GLUD1, GNA11, GNAI2, GNAI3, GNAS, GNB1, GNB2, GNG12, GNL3, GNS, GOLM1, GPI, GPNMB, GPR107, GPX4, GPX8, GRINA,
GRK5, GRN, GSN, GSTP1, GUK1, H1-0, H1-10, H2AX, H2AZ1, H3-3A, H3-3B, HACD3, HADHA, HADHB, HAPLN1, HAX1, HBA2, HBB, HDAC1, HDAC2, HDGF, HDLBP, HERC2, HERPUD1, HEXB,
HIC1, HIF1A, HK1, HLA-B, HLA-C, HLA-DPA1, HLA-DQA1, HLA-E, HMCES, HMCN2, HMG20B, HMGA1, HMGB1, HMGB2, HMGCS1, HMGN1, HMGN2, HNRNPA1, HNRNPA2B1, HNRNPA3, HNRNPAB, HNRNPC, HNRNPD, HNRNPDL, HNRNPF,
HNRNPH1, HNRNPK, HNRNPL, HNRNPR, HNRNPU, HNRNPUL1, HSBP1, HSD17B11, HSD17B4, HSF1, HSP90AA1, HSP90AB1, HSP90B1, HSPA1A, HSPA5, HSPA8, HSPA9, HSPB1, HSPBP1, HSPD1, HSPG2, HTRA1, IARS1, IARS2, IBSP,
ICMT, ID1, ID2, ID3, IFI16, IFITM1, IFITM2, IFITM3, IFNE, IGF2, IGF2R, IGFBP3, IGFBP4, IGFBP7, ILF2, ILF3, ILK, IMPDH2, IPO5, IRAK1, ISCU, IST1, ITGA11, ITGA3, ITGA5,
ITGAV, ITGB1, ITGBL1, ITM2A, ITM2B, ITM2C, ITPR3, IVNS1ABP, JADE2, JAK1, JOSD2, JTB, JUN, JUNB, KARS1, KCTD10, KDELR1, KDELR2, KHDRBS1, KIF1C, KIF5B, KLHDC3, KLHL21, KLHL5, KLHL9,
KLK2, KLK3, KMT5A, KPNA6, KPNB1, KRT18, KRT81, KTN1, L1TD1, LAMB2, LAMC1, LAMP1, LAPTM4A, LAPTM4B, LASP1, LDHA, LDHB, LDLR, LEPROT, LGALS1, LGALS3, LGALS3BP, LGMN, LIMA1, LINC01560,
LIPG, LMAN2, LMCD1, LMNA, LOX, LOXL1, LOXL2, LOXL3, LRP1, LRP10, LRPAP1, LRPPRC, LRRC15, LRRC75A, LRRFIP1, LTAP1, LTBP1, LTBP2, LUC7L2, LUM, LY6E, LY6G5B, LYZ, M6PR, MACF1,
MACROH2A1, MAGED1, MAGED2, MAP1B, MAP1LC3B, MAP4, MAP4K4, MAPK1, MAPK1IP1L, MAPK3, MAPRE1, MARCHF6, MARCKS, MARS1, MAT2A, MATN3, MATR3, MAZ, MBD1, MBOAT2, MCL1, MCM5, MCM6, MCMBP, MCRIP2,
MDH1, MDM2, MECP2, MED1, MED15, METAP2, METTL9, MFAP2, MFF, MGAT1, MGAT4B, MICAL2, MICB, MKI67, MLEC, MLF2, MLLT6, MME, MMP13, MMP2, MNAT1, MORC2, MORF4L1, MORF4L2, MRC2,
MREG, MRPL10, MRPL3, MRPS22, MSN, MTCH1, MTDH, MTFP1, MTHFD2, MXD4, MXRA8, MYDGF, MYH9, MYL12A, MYL12B, MYL6, MYL9, MYLK, MYO1D, MYOF, NAA50, NACA, NAE1, NAP1L1, NAPA,
NBL1, NCAPG, NCKAP1, NCOA4, NDRG1, NDUFA10, NDUFB5, NDUFS1, NDUFV1, NDUFV2, NECTIN2, NEDD8, NEK6, NFATC4, NFE2L1, NFIX, NFYC, NGRN, NHERF1, NIBAN2, NID1, NMT1, NNMT, NOLC1, NONO,
NOP53, NOP56, NOP58, NOSIP, NPAS2, NPC2, NPEPPS, NPIPB3, NPM1, NR3C1, NRDC, NREP, NRN1, NRP1, NSMF, NT5C3A, NTN4, NUCB1, NUCKS1, NUCLEOLIN, NUDT2, NUDT21, NUP93, NUP98, NUPR1,
NUS1, OAT, OAZ1, OLA1, OLFML3, OPTN, OS9, OSTC, OXA1L, P2RX5, P3H1, P4HA2, P4HB, P4HTM, PA2G4, PABPC1, PAFAH1B1, PAICS, PAK1IP1, PALLD, PAPOLA, PAPSS2, PAQR3, PARK7, PARVA,
PASD1, PCBP1, PCBP2, PCDHGC4, PCMT1, PCNA, PCOLCE, PDAP1, PDE4DIP, PDE6B, PDGFRB, PDHB, PDIA3, PDIA6, PDLIM5, PDS5A, PDXK, PEA15, PEBP1, PENK, PFDN5, PFKP, PFN1, PGAM1, PGD,
PGK1, PGM3, PGRMC1, PHAX, PHB1, PHB2, PHC2, PHF19, PHF23, PHLDA1, PIGT, PKM, PKN1, PLD3, PLOD1, PLOD3, PLP2, PLS3, PMEPA1, PMPCB, PNISR, PNN, PNPLA2, PODXL, POLD2,
POLE3, POLR1D, POLR2A, POLR2B, POLR2E, POSTN, PPA1, PPDPF, PPHLN1, PPIA, PPIB, PPIG, PPP1CA, PPP1R7, PPP2R1A, PPP3CA, PPP3CB, PPP4C, PPP6R2, PRC1, PRDX1, PRDX3, PRDX4, PRDX5, PRDX6,
PRELID3B, PRELP, PRKACA, PRKCA, PRKCSH, PRKDC, PRKRA, PRMT1, PRMT2, PROKR1, PRPF3, PRPF8, PRRC2A, PRSS23, PSAP, PSMA3, PSMA6, PSMA7, PSMB3, PSMB4, PSMB6, PSMB7, PSMC2, PSMC3, PSMC4,
PSMC5, PSMD1, PSMD13, PSMD2, PSMD4, PSMD7, PSMD8, PSME1, PSME3IP1, PSME4, PTBP1, PTGES3, PTMA, PTMS, PTP4A2, PTPA, PTPN13, PTPRF, PTPRM, PTTG1IP, PTX3, PXDN, PXN, PYCR1, PYCR2,
QARS, QSOX1, RAB11A, RAB11B, RAB13, RAB14, RAB1A, RAB31, RAB5C, RAB7A, RABGGTB, RAC1, RACK1, RAD21, RAD23A, RAD50, RAF1, RAI14, RAN, RANBP3, RANGAP1, RAP1B, RARS1, RASA3, RBBP7,
RBM12, RBM3, RBM39, RBM6, RCC2, RCN1, RCN3, RDH11, RDX, RETREG2, RFPL4A, RGPD4, RHEB, RHOA, RHOBTB1, RHOBTB3, RHOC, RNF114, RNF130, RNF167, RNF213, RNH1, RNPS1, RPA1, RPL10,
RPL10A, RPL11, RPL12, RPL13, RPL13A, RPL14, RPL15, RPL17-C18orf32, RPL18, RPL18A, RPL19, RPL21, RPL22, RPL23, RPL23A, RPL24, RPL26, RPL27, RPL27A, RPL28, RPL29, RPL3, RPL30, RPL31, RPL32,
RPL34, RPL35, RPL35A, RPL36A, RPL37, RPL37A, RPL38, RPL39, RPL4, RPL41, RPL5, RPL6, RPL7, RPL7A, RPL8, RPL9, RPLP0, RPLP1, RPLP2, RPN2, RPS10, RPS11, RPS12, RPS13, RPS14,
RPS15, RPS15A, RPS16, RPS17, RPS19, RPS2, RPS20, RPS21, RPS23, RPS24, RPS25, RPS26, RPS27, RPS27A, RPS28, RPS29, RPS3, RPS3A, RPS4X, RPS4Y1, RPS5, RPS6, RPS7, RPS8, RPS9,
RPSA, RPSA2, RRAGC, RRBP1, RRM2, RSL1D1, RSL24D1, RSRC2, RSRP1, RSU1, RTF2, RTL8C, RTN4, RTRAF, RUVBL2, S100A10, S100A11, S100A16, S100A6, SAE1, SAMD4B, SARAF, SARNP, SAT1, SCAMP2,
SCAMP4, SCARB2, SCD, SCNM1, SCO1, SCP2, SDC2, SDCBP, SDF4, SDHA, SEC14L1, SEC24A, SEC31A, SEC61A1, SELENON, SELENOW, SEPHS1, SEPTIN11, SEPTIN2, SEPTIN7, SEPTIN9, SERBP1, SERF2, SERINC1, SERP1,
SERPINB6, SERPINE1, SERPINE2, SERPINF1, SERPING1, SERPINH1, SET, SF1, SF3B1, SF3B2, SH3BP5, SH3GL1, SHISA5, SHROOM3, SIGLEC5, SKIC3, SKP1, SLC16A3, SLC25A1, SLC25A3, SLC25A37, SLC25A5, SLC25A6, SLC2A1, SLC2A4RG,
SLC38A2, SLC39A1, SLC39A13, SLC44A2, SLC6A8, SLC7A6, SLFN12, SMARCA5, SMPD1, SNHG32, SNRNP200, SNRPB, SNRPD2, SNRPN, SNX2, SNX3, SNX5, SOD1, SOD2, SON, SPARC, SPATS2L, SPDL1, SPEN, SPG21,
SPOCK1, SPP1, SPTAN1, SPTBN1, SQSTM1, SRD5A1, SRGN, SRI, SRP14, SRP9, SRPRA, SRSF2, SRSF3, SRSF5, SSB, SSR2, SSR3, SSRP1, ST13, STAMBP, STAT6, STC2, STIP1, STK25, STK26,
STK38, STMN1, STOML2, STRAP, STT3B, SUMO2, SUMO3, SUN2, SUPT4H1, SUPT7L, SURF4, SV2C, SYF2, SYNCRIP, SZRD1, TACC2, TADA3, TAF15, TAGLN, TAGLN2, TALDO1, TAPBP, TARDBP, TARS1, TCEAL8,
TCF4, TENT4A, TFG, TFPI, TGFB1, TGFBI, TGOLN2, THAP9, THBS1, THBS2, THY1, TIAL1, TICAM2, TIMM23B, TIMM50, TIMMDC1, TIMP1, TIMP2, TIMP3, TKT, TLE5, TM2D2, TM4SF1, TM9SF3, TMBIM6,
TMED10, TMED2, TMED3, TMED4, TMED9, TMEM106C, TMEM123, TMEM14C, TMEM165, TMEM236, TMEM248, TMEM43, TMEM50A, TMEM59, TMEM69, TMEM9, TMPO, TMSB10, TMSB4X, TNC, TNFRSF1A, TNS1, TOMM20, TOMM22, TOMM34,
TOP2A, TPGS2, TPI1, TPM1, TPM2, TPM3, TPP1, TPT1, TPTE2, TPX2, TRAF7, TRIO, TRIP12, TRIP13, TRNT1, TSC22D1, TSPAN3, TSPAN4, TSPAN5, TSPO, TTC1, TTC27, TTC3, TUBA1A, TUBA1B,
TUBA1C, TUBB4A, TUBB6, TUBG1, TUFM, TUT1, TWSG1, TXN, TXNDC12, TXNDC5, TXNIP, TXNRD1, TYMS, UAP1, UBA1, UBA2, UBA52, UBB, UBC, UBE2B, UBE2D3, UBE2H, UBE2L3, UBE2Q1, UBE2R2,
UBE2V1, UBE2Z, UBR4, UCHL1, UGP2, UQCRB, UQCRC1, UQCRC2, UQCRQ, URGCP, URI1, USP1, USP22, USP9X, UTP20, VAMP3, VAMP8, VAPA, VARS1, VAT1, VCL, VCP, VDAC1, VDAC2, VIM,
VKORC1, VMP1, VPS25, VPS29, VPS41, VPS72, WAC, WAPL, WARS1, WASF2, WBP1, WDR1, WDR12, WDR45, WIPI2, WNK1, WSB1, WSB2, XBP1, XPNPEP3, XPO6, XPO7, XPOT, XRCC5, XRCC6,
XRN2, YARS1, YBX1, YKT6, YTHDF2, YWHAB, YWHAE, YWHAH, YWHAQ, YWHAZ, YY1, ZC3H11A, ZC3H15, ZC3HAV1, ZCCHC24, ZDHHC3, ZFAND5, ZFHX4, ZMYND11, ZNF207, ZNF277, ZNF816, ZNHIT1, ZYX
